PINK1 (PTEN induced kinase 1)
Homo sapiens, KEA3, prePPI library

Content: binding partners predicted by PrePPI

Interacting proteins (406):
PTGS1, KIT, KDR, SFN, APC, TSC2, PAK1, IRAK2, LATS1, CDK13, EP300, CTNNB1, CEBPA, BRAF, SYK, AQP2, DMPK, CD44, TUBB, SOD2, MAP2K1, PRKAA1, CUL3, PSMD1, MAP4K1,
GRB10, STK11, PSMD10, ADORA2B, PSMD2, FYN, ARRB2, MORC3, PICK1, GAB2, TACR1, GJA1, PEBP1, CARTPT, ANK1, GNAI2, OXTR, RIPK1, MYLK, ITGA2, HDAC6, KISS1R, PRKCZ, ABL1, CD8A,
ESPN, RHOT1, CRYM, YWHAQ, TNFRSF1A, YWHAE, P2RX7, PRKDC, GRK5, TESK1, ACVRL1, SLC67A1, MYC, ANXA2, CCK, PTEN, YWHAH, STK25, SMAD6, INPP5J, AXIN1, TRIB3, PRKACA, CRLS1, KIF11,
MAP3K5, NEK9, FZR1, MIB2, FLNA, APP, GGCT, SMAD7, STAT3, NCK2, OXT, GABBR1, CCNB1, PPARGC1A, HSP90AA1, SMAD3, PLK4, AQP7, RTN4, MALT1, ERBB3, UHMK1, DLG4, BBC3, DNM1L,
ATP2A1, TNK2, SRC, PRKAR1B, TIMM50, ARRB1, IKBKB, PRKN, KATNB1, MAP1LC3A, HRAS, NEDD4L, MAPKAPK2, RHOC, TNKS, TERF2, NPTN, SIRT1, SPTA1, UBC, MTOR, DRD4, CSNK1D, CNPPD1, SLC44A2,
PRKCB, HSPA4, MAP3K1, BTRC, TFG, FGFR1, UBD, BMX, TOMM70, JUN, HSD17B10, MAP3K14, EPHB2, KCNQ4, PTPN11, MAP3K11, WLS, NAE1, MARK2, TGM2, SOCS3, CDC42BPB, AR, NUB1, CHRNA4,
GRB2, CC2D1A, PIK3R1, TOMM40, LY6E, YWHAG, ESR1, LDLRAP1, MAP2K3, MAPK1, BCL2L1, PRKCQ, MIF, GDNF, HIPK2, DRD3, BDKRB2, LRRK2, PML, TRH, PSMC6, TMEM9B, TP73, MEN1, MAP1LC3B,
CDK1, TAB2, HTR2A, MAP3K12, IKBKE, ADRB2, CAMKK1, MAPK3, PLK1, PHIP, CDK5, CDC42EP2, PLK2, PARK7, SEPTIN2, CAV1, COPS8, UNC119, UBE2M, RIPK2, TGFBR2, MINK1, JAK1, ROCK2, AKT2,
RBCK1, PGAM5, EGFR, BMPR2, HTRA2, BMPR1B, RAC1, CHRM5, CASP7, CLU, CDC42, BAG2, SLC6A4, FBXO7, BRCA1, TRAF1, RHOT2, IRAK1, ADORA2A, BID, GOLPH3, DAXX, MAPK8IP2, MLXIPL, KRAS,
SPTBN1, BAX, HRH3, SNCAIP, MAP3K7, HIPK3, CNR1, PRKAR2A, PHKG2, TBK1, ERBB2, OSM, DOCK7, SARM1, NR1H2, ADD1, CAMK2G, AQP11, PSMD4, CACNA1A, SRF, SNCG, CAPG, ATM, MAVS,
MCL1, CFLAR, INPP5K, SNCA, IFNG, MIER1, JAK2, DRD2, VIM, CSNK2A1, CASP3, ERBB4, HTR1B, EIF4EBP1, STAT5A, RPS6KB1, LYN, SOCS1, INSR, HSP90AB1, ZER1, MAPT, NOTCH2, LGI1, GIP,
RB1CC1, TGFB1, DYRK1A, ILK, BCL2L2, MUL1, P2RY1, PIN1, SUMO1, TH, RNF10, CASP10, IRS4, YWHAZ, DYRK1B, CCNF, DRD5, CASP8, FEM1A, ATXN1, PTK2, CAPZB, CDC37, TNF, CNKSR3,
SPTAN1, MAP3K2, MARK4, TYK2, SLC44A1, BCL2, GRK2, PDPK1, CHRNA3, TIMM23, CDKN2A, CCND1, CDK2, SHC3, TGFBR1, STAT1, AGT, PPP1R12B, PIM2, BIRC2, TERF1, APPL2, PLEKHG5, LIMK1, IGF1R,
TAF1, THRA, AKT1, SLC71A2, TRAF2, PTK2B, CBL, CUL1, IKBKG, GSK3B, SORBS3, CLK1, RELA, PPFIA3, RHOA, MAP3K4, PARL, RICTOR, TP53, PKN1, MAPKAP1, GRIA4, GIPC1, PTGS2, NPM1,
NLK, TOMM22, TAOK2, HSH2D, SQSTM1, TOMM20, TOLLIP, MAP1B, CCL2, CCND3, RNF31, SLC6A2, LTBR, TRIOBP, MAPK8, PRKCE, SPTB, SBK1, IFI6, PDGFRB, MAP3K10, PRKCA, LCK, STK4, TRAF5,
ABL2, PRKCI, MYRF, BTK, CHUK, TRAF6, NEK6, STUB1, NCK1, IMMT, JAK3, TUBA1A, CHRFAM7A, STAT5B, PDGFRA, GSN, FES, PINK1, RASA1, YWHAB, MAP3K3, PXK, DHODH, PMCH, PRKCD,
DRD1, CHRNB2, PRKCG, CHRNA6, PPM1A, SOCS4
